microRNA set: GGAAUGG
Species: Gallus gallus
Database: miEAA, miRBase Seed family mature

microRNAs (1):
- gga-miR-1c
